Myocardial steatosis
Homo sapiens, DisGeNET, all sources

UMLS: C4025000
Class: Finding

Score 0.1 to 0.3 (6):
APOB LDLR LDLRAP1 ABCG5 ABCG8 PCSK9
